Organism: Homo sapiens
Source: ChEA3 tissue library, all tissues
Content: genes co-expressed with the factor in samples of this tissue

Co-expressed genes (300):
RP4-673D20.6, TAF7L, RP11-476C8.2, AC008746.5, SNRPGP18, AC002543.2, TRIM36, RP11-90P5.1, MARK2P4, MTND6P7, BUD13, AC009133.23, RP11-556O9.4, AC004893.10, AGA, PHOSPHO2, CASR, CHEK2P2, NUP210P3, CEP19, TMEM256P2, PTGER4P2, ETNK1, RP11-58A17.2, SOX5,
SMC3, DZANK1, SLC24A2, MTND5P2, SUGT1, MGAT4C, RNF183, MKRN2OS, RGPD5, INTS6L, SNAPC1, NKAIN1, CCDC126, ZFP90, PEMT, ZNF226, CEP68, FAM76A, PRR4, WTAP, ACTR3C, PTBP2, RP11-73B2.6, CIMIP6, TRUB1,
TRPC1, ATP5MC1P6, PGBD3, FBXO36, TRDMT1, CCDC82, SCG3, KLHDC1, RUNDC3B, MTSS1, DBIL5P2, CEP57, ROBO2, KAT6B, FFAR4, ACTR6, PABPC1P11, CEP15, ZNF677, PPP1R36, ZNF30, CEP57L1, MBTPS2, MRFAP1L1, TUBA1A,
DHRS4L1, RP11-328C8.2, PTEN, DENND5B, NEUROD6, NPY5R, AS3MT, RP11-460G11.2, SYNE4, TMEM209, SCG5, CPE, ZNF776, ERO1B, RP4-635E18.9, MORF4L1, RYBP, PARM1, PCMTD1, BEX2, RP4-669P10.19, OR7E59P, MAP2, INS, MAP3K13,
ZNF483, FRMD4B, CRYBB2P1, RP11-480G7.2, HMGCLL1, SCOC, MAST3, TSPYL1, TOGARAM1, ZNF280B, PKD2L2, AL355480.3, LRP2BP, AC068724.1, NFIA, POU6F2, MAJIN, PIP5KL1, SEC22B, NVL, HBS1L, KIAA1958, C1orf210, VSX1, SLC30A8,
SLC29A4, MARK1, CTD-2206N4.4, CADPS, SCGN, APOO, RGS17, CATSPERE, ZNF195, BROX, UBN2, ASZ1, RP11-493E3.1, GABARAPL2, SYS1-DBNDD2, VMA21, SETBP1, GJD2, RP11-391L3.5, UBQLN4P1, EMX1, ALG6, VN1R87P, CCDC66, SPAG16,
SSR4, MICU3, REEP1, NEUROD1, CHP1, RP11-208G20.2, ZNF8, AL365202.1, OR7E162P, SPATS2, RP11-515E23.1, RAB3IP, ZNF32, AP002962.1, PABPC1P2, DPYSL2, ENPP5, ZNF101P2, STMN1, GRIP1, HNRNPDL, MAPK10, WDR93, RP11-613F22.7, BCAS2,
TRA2A, TDRD9, ANO4, CLVS1, TMEM41B, DNAJC24, NRCAM, SIRAL2, CSNK2A2, POLB, TBC1D24, RP11-176H8.3, ZNF19, ATP6V1G1P7, GPR50, PIGCP1, KIF3A, RP11-567M21.3, ST8SIA1, TMEM61, SYNC, RGPD6, RPL23AP87, SERINC3, DTWD1,
RAD17, UBE2D4, MTF2, SPDYA, SCAPER, LRRC49, USP3, ARID4B, B3GAT2, JMJD1C, EPHA7, ENDOV, NFE2L3P1, DEDD, ZNF597, C17orf58, EYS, RSRC2, SYNGR4, OPRD1, FBXO48, PDE6A, LARP4B, RCAN3, LIAS,
RP11-453E17.4, ANKRD46, PRTFDC1, AP003068.18, PMPCB, TMC2, TBX19, SYT14, SHISAL2B, LYSMD1, GDAP1, TVP23A, SNCAIP, HPF1, FAM117B, S100PBP, FAM229B, NME7, TMEM217, MACIR, RP11-177B4.1, UBTFL11, RSF1, STRBP, BPHL,
THYN1, SRSF12, ZNF397, SMAD5, KCNMB2, C18ORF21, PALS2, AC005176.2, GPLD1, DNAJC16, ACER1, ZBED5, TMPRSS6, SHISA2, SSTR3, RBBP5, UCN3, KIF21A, C22orf42, BEX1, ZNF331, ADCYAP1, SERF1A, ALMS1P1, TMEM126B,
PCDHGB9P, GABRB3, HNRNPA3P2, RP11-565P22.6, RPL36AP33, SKINT1L, KRTAP5-10, NEK1, C1GALT1C1L, VWA7, NOL4, RP11-344P13.3, ASXL3, LAMTOR3P2, GAD2, ZNF43, CFAP69, PIGP, GDA, FAM47E, SCRN3, WNK3, MRPL42, ZNF451, RP11-809N15.3

Transcription factor: ZNF10 (zinc finger protein 10)
